Therapeutic Target Database, clinical trial target

Drugs by highest clinical status
Phase 3: Multi-epitope peptide melanoma vaccine; Melanoma vaccine
Phase 2: MKC-1106-MT (modulator); Polynoma-1
Discontinued in Phase 2: Melanoma vaccine (ALVAC)
Discontinued in Phase 1: F-50040 (modulator)

Function: Involved in melanosome biogenesis by ensuring the stability of GPR143. Plays a vital role in the expression, stability, trafficking, and processing of melanocyte protein PMEL, which is critical to the formation of stage II melanosomes.
Synonyms: Protein MelanA; Melanoma antigen recognized by Tcells 1; MLANA; MART1; Antigen SK29AA; Antigen LB39AA
Gene: MLANA
Target: MART-1 melanoma antigen (MLANA)
